MRPL28
Homo sapiens, Enrichr library Enrichr Submissions TF-Gene Coocurrence

Set type: genes that most often occur with a transcription factor in gene lists submitted by users
Resource: http://amp.pharm.mssm.edu/Enrichr

Genes (299):
ABCB1, ACTB, ACTG1, ADRM1, ALDOA, AP2S1, APRT, ATOX1, ATP5F1A, ATP5F1B, ATP5F1C, ATP5F1D, ATP5F1E, ATP5IF1, ATP5MC1, ATP5MC3, ATP5MF, ATP5PB, ATP5PD, ATP5PF, ATP5PO, ATP6V0B, ATP6V1F, AURKAIP1, AURKB,
BANF1, BHLHE40, BSG, C1QBP, CCDC124, CCT3, CCT5, CCT7, CFL1, CHCHD1, CHCHD10, CHCHD2, CKB, CLPP, COA3, COPE, COX4I1, COX5A, COX5B, COX6A1, COX6B1, COX7A2, COX8A, COXFA4, CSTB,
CTDSP2, CYC1, DBI, DCTPP1, DDOST, DDR2, DNPEP, DTYMK, DYNLL1, ECH1, ECI1, EDF1, EEF1D, EEF2, EIF3G, EIF3I, EIF5A, EIF6, ELOB, ENO1, EPRS1, ERH, ETFB, FAU, FIS1,
FKBP4, FTH1, GADD45GIP1, GAPDH, GLRX5, GNB2, GPX1, GPX4, GSTP1, GUK1, H2AX, H2AZ1, HINT1, HOOK2, HSD17B10, HSP90AA1, HSP90AB1, HSPA5, HSPA8, HSPA9, HSPB1, HSPD1, HSPE1, ITM2C, JPT1,
LDHA, LGALS1, LSM4, LSM7, MDH2, MIF, MLF2, MRPL11, MRPL12, MRPL13, MRPL14, MRPL15, MRPL17, MRPL18, MRPL2, MRPL20, MRPL23, MRPL34, MRPL37, MRPL4, MRPL41, MRPL43, MRPL52, MRPL54, MRPS12,
MRPS15, MRPS18A, MRPS21, MRPS24, MRPS26, MRPS28, MRPS34, MRPS7, NAA10, NAA38, NAPSA, NCOA3, NDUFA1, NDUFA11, NDUFA12, NDUFA13, NDUFA2, NDUFA3, NDUFA6, NDUFA7, NDUFA8, NDUFA9, NDUFAB1, NDUFB10, NDUFB11,
NDUFB2, NDUFB5, NDUFB6, NDUFB7, NDUFB8, NDUFB9, NDUFC1, NDUFS2, NDUFS3, NDUFS6, NDUFS7, NDUFS8, NDUFV1, NDUFV2, NHP2, NME1, NOP10, NPM1, NUDC, OAZ1, P4HB, PARK7, PEBP1, PFN1, PGK1,
PGLS, PHB1, PHB2, PIN1, PKM, POLR1B, POLR2E, POLR2F, POLR2L, POMP, PPIA, PPP1CA, PRDX1, PRDX2, PRDX5, PRMT1, PRNP, PSMA5, PSMA7, PSMB1, PSMB2, PSMB3, PSMB4, PSMB5, PSMB6,
PSMB7, PSMC3, PSMC4, PSMC5, PSMD13, PSMD4, PSMD8, RABAC1, RACK1, RAN, RANBP1, ROMO1, RPL10A, RPL11, RPL12, RPL13, RPL13A, RPL14, RPL18, RPL18A, RPL19, RPL24, RPL27, RPL27A, RPL28,
RPL3, RPL35, RPL36, RPL37A, RPL38, RPL7A, RPL8, RPLP0, RPLP1, RPLP2, RPS10, RPS11, RPS13, RPS14, RPS15, RPS16, RPS19, RPS2, RPS20, RPS21, RPS24, RPS25, RPS26, RPS27L, RPS28,
RPS29, RPS3, RPS5, RPS8, RPS9, RPSA, RUVBL2, SDHB, SEC61B, SF3B5, SIVA1, SLC25A3, SLC25A39, SLC25A5, SNRPB, SNRPD1, SNRPD2, SOD1, SRM, SSR4, STOML2, STUB1, TALDO1, TCP1, TIMM10,
TIMM13, TIMM50, TIMM8B, TMEM147, TMEM160, TOMM22, TPI1, TSPO, TUBA1B, TUBB, TUBB4B, TUFM, TXN2, UBE2S, UQCC2, UQCR10, UQCR11, UQCRC1, UQCRFS1, UQCRQ, VDAC1, VPS28, YBX1, ZNRD2
